Organism: Bos taurus
Source: Gene Ontology annotations
Aspect: biological process
Evidence codes: IEA electronic annotation

Genes annotated directly (1):
- MESP1 (mesoderm posterior bHLH transcription factor 1): involved in, IEA

Further genes annotated to more specific terms (22):
EDN1, MYF5, PROX1, MYOCD, BMP4, MYOD1, PIEZO1, SMYD1, ACTN3, IGF1, MAML1, SHOX2, GSK3B, TGFB1, BMP10, ATP11A, MYF6, CYP26B1, MYOG, ARRB2, MMP14, MEF2C

GO term: positive regulation of striated muscle cell differentiation
Any process that activates or increases the frequency, rate or extent of striated muscle cell differentiation.
Identifier: GO:0051155
Synonyms: up regulation of striated muscle cell differentiation; up-regulation of striated muscle cell differentiation; upregulation of striated muscle cell differentiation
Parent terms: is a positive regulation of muscle cell differentiation; is a regulation of striated muscle cell differentiation
Regulates: positively regulates striated muscle cell differentiation
Child terms with annotated genes: positive regulation of myotube differentiation (7); positive regulation of skeletal muscle fiber development (6); positive regulation of sarcomere organization (3); positive regulation of cell growth involved in cardiac muscle cell development (2); positive regulation of cardiac muscle cell differentiation (6)
